glycogen synthase activity, transferring glucose-1-phosphate
Sus scrofa, Gene Ontology annotations

Catalysis of the reaction: UDP-glucose + (1,4)-alpha-D-glucosyl(n) = UMP + (1,4)-alpha-D-glucosyl(n)-glucose-1-phosphate.

Identifier: GO:0061547
Parent terms: is a transferase activity, transferring phosphorus-containing groups
Aspect: molecular function
Evidence codes: IEA electronic annotation

Genes annotated directly (1):
- GYS1 (glycogen synthase 1): enables, IEA
